Gene set: PMC7294944-ijbsv16p2205s2.xlsx-Pairs Up In T Cells-Receptor
Species: Homo sapiens
Database: Enrichr library Rummagene signatures
Study: PMC7294944
Set type: gene sets mined from supplementary tables of open-access papers
Resource: https://rummagene.com/

Labelled up (27):
- CCR1 (C-C motif chemokine receptor 1)
- CCR5 (C-C motif chemokine receptor 5)
- CD151 (CD151 molecule (Raph blood group))
- CD247 (CD247 molecule)
- CD27 (CD27 molecule)
- CD3D (CD3 delta subunit of T-cell receptor complex)
- CD3G (CD3 gamma subunit of T-cell receptor complex)
- CD79A (CD79a molecule)
- CXCR3 (C-X-C motif chemokine receptor 3)
- CXCR5 (C-X-C motif chemokine receptor 5)
- DDR1 (discoidin domain receptor tyrosine kinase 1)
- ERBB3 (erb-b2 receptor tyrosine kinase 3)
- FLT1 (fms related receptor tyrosine kinase 1)
- FZD6 (frizzled class receptor 6)
- ITGA1 (integrin subunit alpha 1)
- ITGA2 (integrin subunit alpha 2)
- ITGA3 (integrin subunit alpha 3)
- ITGA4 (integrin subunit alpha 4)
- ITGB4 (integrin subunit beta 4)
- ITGB7 (integrin subunit beta 7)
- KDR (kinase insert domain receptor)
- KLRD1 (killer cell lectin like receptor D1)
- PTPRF (protein tyrosine phosphatase receptor type F)
- PTPRS (protein tyrosine phosphatase receptor type S)
- SDC1 (syndecan 1)
- ST14 (ST14 transmembrane serine protease matriptase)
- TNFRSF4 (TNF receptor superfamily member 4)
